# proliferative diabetic retinopathy

Organism: Rattus norvegicus
Source: Rat Genome Database disease ontology annotations
Evidence codes: IDA direct assay; ISO sequence orthology

This advanced, severe stage of diabetic retinopathy mainly occurs when many of the blood vessels in the retina close, preventing sufficient blood flow. In an attempt to supply blood to the area where the original vessels closed, the retina responds by growing new blood vessels, which is called neovascularization.

Genes annotated directly (30):
- Bcor (BCL6 co-repressor): susceptibility, ISO PMID:26248552
- Pdgfb (platelet derived growth factor subunit B): ISO PMID:19799585
- Il6r (interleukin 6 receptor): ISO PMID:17401618
- Cald1 (caldesmon 1): ISO PMID:35692390
- Serpine1 (serpin family E member 1): disease progression, ISO PMID:23304115 | susceptibility, ISO PMID:16416371
- Col5a2 (collagen type V alpha 2 chain): ISO PMID:35692390
- Flt1 (Fms related receptor tyrosine kinase 1): ISO PMID:22868384
- Pparg (peroxisome proliferator-activated receptor gamma): onset, ISO PMID:18541841 | susceptibility, ISO PMID:19125195; ISO PMID:23559865
- Cat (catalase): ISO PMID:24092995
- Adipoq (adiponectin, C1Q and collagen domain containing): ISO PMID:22563689
- Rbp4 (retinol binding protein 4): disease progression, ISO PMID:20233518
- Mir320a (microRNA 320a): ISO PMID:24970617
- Serpinf1 (serpin family F member 1): ISO PMID:15059706 | treatment, ISO PMID:11723044
- Map3k8 (mitogen-activated protein kinase kinase kinase 8): ISO PMID:28724746
- Vegfa (vascular endothelial growth factor A): IDA PMID:16054135
- Col6a3 (collagen type VI alpha 3 chain): ISO PMID:35692390
- Mir23a (microRNA 23a): ISO PMID:24970617
- Mir29a (microRNA 29a): ISO PMID:24970617
- Coro1c (coronin 1C): ISO PMID:35692390
- Ccn1 (cellular communication network factor 1): ISO PMID:22160564
- Slit2 (slit guidance ligand 2): ISO PMID:28973045
- Ptpn1 (protein tyrosine phosphatase, non-receptor type 1): ISO PMID:33627831
- Calu (calumenin): ISO PMID:35692390
- Timm44 (translocase of inner mitochondrial membrane 44): ISO PMID:22003103
- Ccl2 (C-C motif chemokine ligand 2): ISO PMID:21850157 | disease progression, ISO PMID:23549806
- Srsf6 (serine and arginine rich splicing factor 6): ISO PMID:21309690
- Ager (advanced glycosylation end product-specific receptor): ISO PMID:16364297
- Mir93 (microRNA 93): ISO PMID:24970617
- Enpp2 (ectonucleotide pyrophosphatase/phosphodiesterase 2): disease progression, ISO PMID:22864860
- Mir423 (microRNA 423): ISO PMID:31422516

Further genes annotated to more specific terms (1):
- Lrrc32 (leucine rich repeat containing 32)

Identifier: DOID:13207
Synonyms: High risk PDR; High risk proliferative diabetic retinopathy; High risk proliferative retinopathy; PDR
Parent terms: is a diabetic retinopathy
Child terms with annotated genes: Cleft Palate, Proliferative Retinopathy, and Developmental Delay (1)
